# Osteomalacia

Organism: Homo sapiens
Source: Human Phenotype Ontology gene annotations

Osteomalacia is a general term for bone weakness owing to a defect in mineralization of the protein framework known as osteoid. This defective mineralization is mainly caused by lack in vitamin D. Osteomalacia in children is known as rickets.

Genes with this phenotype in their diseases (26):
- ABCC6 (ATP binding cassette subfamily C member 6): Generalized arterial calcification of infancy (ORPHA:51608, frequent)
- ALPL (alkaline phosphatase, biomineralization associated): adult hypophosphatasia (OMIM:146300)
- ANTXR2 (ANTXR cell adhesion molecule 2): Infantile systemic hyalinosis (ORPHA:2176, very frequent)
- AP2S1 (adaptor related protein complex 2 subunit sigma 1): familial hypocalciuric hypercalcemia 3 (OMIM:600740)
- ATP7A (ATPase copper transporting alpha): Occipital horn syndrome (ORPHA:198, frequent)
- ATP7B (ATPase copper transporting beta): Wilson disease (OMIM:277900)
- CLCN5 (Cl-/H+ antiporter 5): X-linked recessive hypophosphatemic rickets (OMIM:300554); Dent disease type 1 (OMIM:300009)
- CYP27B1 (cytochrome P450 family 27 subfamily B member 1): Hypocalcemic vitamin D-dependent rickets (ORPHA:289157, very frequent)
- CYP2R1 (cytochrome P450 family 2 subfamily R member 1): Hypocalcemic vitamin D-dependent rickets (ORPHA:289157, very frequent)
- DMP1 (dentin matrix acidic phosphoprotein 1): Autosomal recessive hypophosphatemic rickets (ORPHA:289176, very frequent)
- EHHADH (enoyl-CoA hydratase and 3-hydroxyacyl CoA dehydrogenase): Primary Fanconi renotubular syndrome (ORPHA:3337, frequent)
- ENPP1 (ectonucleotide pyrophosphatase/phosphodiesterase 1): Autosomal recessive hypophosphatemic rickets (ORPHA:289176, very frequent); Generalized arterial calcification of infancy (ORPHA:51608, frequent)
- FGF23 (fibroblast growth factor 23): Autosomal dominant hypophosphatemic rickets (ORPHA:89937, frequent); autosomal dominant hypophosphatemic rickets (OMIM:193100)
- GATM (glycine amidinotransferase): Fanconi renotubular syndrome 1 (OMIM:134600); Primary Fanconi renotubular syndrome (ORPHA:3337, frequent)
- GNAS (GNAS complex locus): McCune-Albright syndrome (ORPHA:562, occasional)
- NDUFAF6 (NADH:ubiquinone oxidoreductase complex assembly factor 6): Primary Fanconi renotubular syndrome (ORPHA:3337, frequent)
- OCRL (OCRL inositol polyphosphate-5-phosphatase): oculocerebrorenal syndrome (OMIM:309000); Oculocerebrorenal syndrome of Lowe (ORPHA:534, frequent)
- PHEX (phosphate regulating endopeptidase X-linked): X-linked dominant hypophosphatemic rickets (OMIM:307800)
- RNU4ATAC (RNA, U4atac small nuclear): Microcephalic osteodysplastic primordial dwarfism types I and III (ORPHA:2636, very frequent)
- SKOR2 (SKI family transcriptional corepressor 2): Valence-Farazi cerebellar ataxia syndrome (OMIM:621386, 1/1)
- SLC2A2 (solute carrier family 2 member 2): glycogen storage disease due to GLUT2 deficiency (OMIM:227810)
- SLC34A1 (solute carrier family 34 member 1): Hereditary hypophosphatemic rickets with hypercalciuria (ORPHA:157215, frequent); Fanconi renotubular syndrome 2 (OMIM:613388, 2/2); Primary Fanconi renotubular syndrome (ORPHA:3337, frequent)
- SLC34A3 (solute carrier family 34 member 3): Hereditary hypophosphatemic rickets with hypercalciuria (ORPHA:157215, frequent)
- SLC4A1 (solute carrier family 4 member 1 (Diego blood group)): autosomal dominant distal renal tubular acidosis (OMIM:179800, 1/18)
- SYK (spleen associated tyrosine kinase): immunodeficiency 82 with systemic inflammation (OMIM:619381, 1/6)
- VDR (vitamin D receptor): Hypocalcemic vitamin D-resistant rickets (ORPHA:93160, very frequent)

Identifier: HP:0002749
Synonyms: Softening of the bones
Parent terms: is a Reduced bone mineral density
